Organism: Mus musculus
Source: miEAA, miRWalk Pathways mature

microRNAs (3):
mmu-miR-181a-5p, mmu-miR-758-3p, mmu-miR-15a-5p

microRNA set: mmu00471 D Glutamine and D glutamate metabolism
